microRNA set: microtubule cytoskeleton (GO:0015630)
Species: Rattus norvegicus
Database: miEAA, GO Annotations indirect mature

microRNAs (17):
rno-let-7d-3p rno-miR-135a-5p rno-miR-139-5p rno-miR-146a-5p rno-miR-146b-5p rno-miR-15b-5p rno-miR-16-5p rno-miR-181b-5p rno-miR-195-5p rno-miR-214-3p rno-miR-23a-3p rno-miR-23b-3p rno-miR-26a-5p rno-miR-290 rno-miR-324-5p rno-miR-328a-3p rno-miR-382-5p
